CTD Gene-Chemical Interactions
Organism: Homo sapiens
Source: Harmonizome
Chemical-gene interactions curated from literature

R116010: CYP3A4
1,2-didecanoylglycerol: SPRR1A
  A 1,2-diglyceride that has formula C23H44O5. (Chemical Entities of Biological Interest Ontology, CHEBI_11152)
Propiolactone: NFE2L2
phenylhydroquinone: CAT, HRAS, MAPK1, MAPK3, TP53
peroxyvanadate: IFNG, IL6, STAT1, STAT3
psicose: CCL2
  A ketohexose that is the C-3 epimer of fructose. (Chemical Entities of Biological Interest Ontology, CHEBI_33951)
Thioguanine: ABCC4, ABCC5, BIRC2, OCLN
2,4-diaminohypoxanthine: GCH1
4,4'-dihydroxybiphenyl: AR, ESR1
lanthionine: KYAT1
  An alanine derivative in which two alanine residues are linked on their beta-carbons by a thioether linkage. (Chemical Entities of Biological Interest Ontology, CHEBI_25013)
zotarolimus: F3, FKBP1A, RPS6KB1, TNF
2-hydroxymenthofuran: GSTA1
desmethylmisonidazole: POR
azidoprazosin: ABCB1
6-hydroxybenzbromarone: SLC22A12
norverapamil: CYP3A5
SC-203048: BCL2, CCND1, FLT3, NCOR2, RELA
Hexanols: HTR3A, HTR3B
7-hydroxytheonellasterol: NCOR1, NR1H4
zolantidine: HRH2
beraprost: HMOX1
nilvadipine: ABCB1, REN
tetrapropylammonium: SLC47A1
  A quarternary ammonium cation with four propyl substituents around the central nitrogen. (Chemical Entities of Biological Interest Ontology, CHEBI_55319)
3,4-methylenedioxyethamphetamine: ABCB1, COMT
Glucosides: ACHE, BCHE
6-hydroxytaxol: CYP2C8
2-(allylthio)pyrazine: CYP2E1
butenafine: SLC22A2
cyhexatin: CGB3, HSD17B1
  An organotin acaricide that has formula C18H34OSn. (Chemical Entities of Biological Interest Ontology, CHEBI_4036)
Digitoxigenin: CCL2, CCL4, CCL5, CXCL8, IL6R, VEGFA
  A 5beta-cardenolide having hydroxy substituents at the 3beta- and 14beta-positions. (Chemical Entities of Biological Interest Ontology, CHEBI_42219)
